# lobular neoplasia

Organism: Homo sapiens
Source: Rat Genome Database disease ontology annotations
Evidence codes: IAGP association of genotype and phenotype

A breast carcinoma in situ that is characterized by abnormal cells are found in the lobules (glands that make milk) of the breast.

Genes annotated directly (2):
- PALB2 (partner and localizer of BRCA2): IAGP from ClinVar PMID:26845104
- SDHA (succinate dehydrogenase complex flavoprotein subunit A): IAGP from ClinVar PMID:20484225

Identifier: DOID:3010
Synonyms: LCIS, lobular carcinoma in situ; lobular breast carcinoma in situ; lobular carcinoma in situ; lobular intraepithelial neoplasia
Parent terms: is a breast carcinoma in situ
